microRNA set: Esrra
Species: Mus musculus
Database: miEAA, NPInter mature

microRNAs (8):
mmu-miR-135a-5p mmu-miR-135b-5p mmu-miR-145a-3p mmu-miR-1931 mmu-miR-193a-3p mmu-miR-193b-3p mmu-miR-382-3p mmu-miR-491-5p
